# MP_DECREASED_AGGRESSION_TOWARDS_MICE

Organism: Mus musculus
Source: MSigDB 2026.2.Mm, Mammalian Phenotype Ontology

when compared to controls, subjects exhibit less than normal level of domineering, assaultive posture and/or hostile physical action towards other mice

Members (40):
Arx, Dyrk1a, Slitrk4, Nlgn1, Bbs4, Crebbp, Cdh2, Vmn2r53, Gria1, Kirrel3, Lsamp, Ophn1, Esr1, Gng8, Gad2, Myt1l, Syn3, Drd2, Bbs1, Gabrb3, Nlgn4l, Pten, En2, Chst3, Mc5r,
Gdi1, Fmr1, Grin1, Arhgap32, Hdac4, Zic2, Apba2, Grn, Trpc2, Mag, Rgs4, Cyp19a1, Vmn2r65, Nos1, Gtf2ird1

Exact source: MP:0003863
